Organism: Homo sapiens
Source: miEAA, GO Annotations indirect mature

microRNAs (1608):
hsa-miR-148b-3p, hsa-miR-6847-3p, hsa-miR-4677-3p, hsa-miR-6890-3p, hsa-miR-3149, hsa-miR-1251-3p, hsa-miR-202-5p, hsa-miR-6837-3p, hsa-miR-6791-5p, hsa-miR-4440, hsa-miR-6752-5p, hsa-miR-3141, hsa-miR-1302, hsa-miR-496, hsa-miR-4477a, hsa-miR-4709-5p, hsa-miR-6715b-3p, hsa-miR-548k, hsa-miR-5588-3p, hsa-miR-301a-5p, hsa-miR-6832-3p, hsa-miR-6856-5p, hsa-miR-6719-3p, hsa-miR-4276, hsa-miR-548at-5p,
hsa-miR-4712-3p, hsa-miR-6784-3p, hsa-miR-3162-3p, hsa-miR-6086, hsa-miR-4253, hsa-miR-202-3p, hsa-miR-1278, hsa-miR-654-3p, hsa-miR-20b-5p, hsa-miR-924, hsa-let-7a-5p, hsa-miR-216b-5p, hsa-miR-320e, hsa-miR-1269a, hsa-miR-34c-5p, hsa-miR-7852-3p, hsa-miR-4675, hsa-miR-4289, hsa-miR-379-5p, hsa-miR-4455, hsa-miR-575, hsa-miR-377-5p, hsa-miR-626, hsa-miR-328-3p, hsa-miR-3945,
hsa-miR-4782-5p, hsa-miR-26b-5p, hsa-miR-4731-5p, hsa-miR-21-5p, hsa-miR-3926, hsa-miR-4319, hsa-miR-195-5p, hsa-miR-587, hsa-miR-574-5p, hsa-miR-6875-3p, hsa-miR-6833-3p, hsa-miR-548ar-3p, hsa-miR-224-5p, hsa-miR-138-2-3p, hsa-miR-3529-5p, hsa-miR-4466, hsa-miR-3664-5p, hsa-miR-651-5p, hsa-miR-548j-3p, hsa-miR-212-3p, hsa-miR-7973, hsa-miR-766-3p, hsa-miR-6513-5p, hsa-miR-134-3p, hsa-miR-6840-3p,
hsa-miR-7160-5p, hsa-miR-6835-5p, hsa-miR-4423-5p, hsa-miR-4492, hsa-miR-4735-5p, hsa-miR-609, hsa-miR-6865-5p, hsa-miR-8485, hsa-miR-641, hsa-miR-6776-3p, hsa-miR-892c-5p, hsa-miR-5197-3p, hsa-miR-4641, hsa-miR-4795-3p, hsa-miR-3692-5p, hsa-miR-4682, hsa-miR-512-5p, hsa-miR-3714, hsa-miR-623, hsa-miR-5190, hsa-miR-582-5p, hsa-miR-6512-5p, hsa-miR-6766-5p, hsa-miR-8083, hsa-miR-2052,
hsa-miR-130a-3p, hsa-miR-6733-5p, hsa-miR-520a-5p, hsa-miR-4672, hsa-miR-382-3p, hsa-miR-873-3p, hsa-miR-1249-5p, hsa-miR-7160-3p, hsa-miR-3184-3p, hsa-miR-7853-5p, hsa-miR-760, hsa-miR-6834-5p, hsa-miR-4694-3p, hsa-miR-98-3p, hsa-miR-142-3p, hsa-miR-3938, hsa-miR-548x-3p, hsa-miR-4747-5p, hsa-miR-4784, hsa-let-7a-3p, hsa-miR-338-5p, hsa-miR-6510-3p, hsa-miR-548ab, hsa-miR-6887-3p, hsa-miR-548c-3p,
hsa-miR-6845-3p, hsa-miR-6848-5p, hsa-miR-103a-3p, hsa-miR-4421, hsa-miR-146b-5p, hsa-miR-3144-5p, hsa-miR-6077, hsa-miR-6795-3p, hsa-miR-498-5p, hsa-miR-3689d, hsa-miR-219a-5p, hsa-miR-617, hsa-miR-381-3p, hsa-miR-4731-3p, hsa-miR-3160-3p, hsa-miR-1827, hsa-miR-219a-1-3p, hsa-miR-4697-5p, hsa-miR-764, hsa-miR-196a-5p, hsa-miR-7157-5p, hsa-miR-1208, hsa-miR-1252-5p, hsa-miR-3934-5p, hsa-miR-5006-5p,
hsa-miR-4679, hsa-miR-6875-5p, hsa-miR-577, hsa-miR-6751-3p, hsa-miR-503-5p, hsa-miR-6866-3p, hsa-miR-101-3p, hsa-miR-6810-3p, hsa-miR-1915-3p, hsa-miR-6818-5p, hsa-miR-4424, hsa-miR-4742-3p, hsa-miR-4799-5p, hsa-miR-3191-3p, hsa-miR-5008-5p, hsa-miR-3115, hsa-miR-6499-3p, hsa-miR-3617-5p, hsa-miR-141-5p, hsa-miR-526b-3p, hsa-miR-548aw, hsa-miR-3065-3p, hsa-miR-374b-5p, hsa-miR-4730, hsa-miR-423-3p,
hsa-miR-1284, hsa-miR-4797-5p, hsa-miR-30c-2-3p, hsa-miR-4775, hsa-miR-18a-5p, hsa-miR-1246, hsa-miR-887-5p, hsa-miR-26a-5p, hsa-miR-548u, hsa-miR-489-3p, hsa-miR-5186, hsa-miR-6883-5p, hsa-miR-30b-5p, hsa-miR-6075, hsa-miR-3664-3p, hsa-miR-759, hsa-miR-520d-5p, hsa-miR-4267, hsa-miR-6738-5p, hsa-miR-148b-5p, hsa-miR-3123, hsa-miR-1321, hsa-miR-6780b-3p, hsa-miR-5697, hsa-miR-4743-5p,
hsa-miR-2467-5p, hsa-miR-633, hsa-miR-1207-3p, hsa-miR-1976, hsa-miR-1245a, hsa-miR-6764-3p, hsa-miR-216b-3p, hsa-miR-510-5p, hsa-miR-1322, hsa-miR-302c-5p, hsa-miR-519d-3p, hsa-miR-320c, hsa-miR-548d-5p, hsa-miR-548f-3p, hsa-miR-922, hsa-miR-302b-5p, hsa-miR-767-3p, hsa-miR-652-3p, hsa-miR-6745, hsa-miR-29b-1-5p, hsa-miR-4786-3p, hsa-miR-4801, hsa-miR-6854-5p, hsa-miR-6510-5p, hsa-miR-4732-3p,
hsa-miR-4671-3p, hsa-miR-4793-3p, hsa-miR-802, hsa-miR-6874-5p, hsa-miR-6884-5p, hsa-miR-3185, hsa-miR-7-2-3p, hsa-miR-6824-3p, hsa-miR-597-3p, hsa-miR-6733-3p, hsa-miR-370-3p, hsa-miR-1293, hsa-miR-4789-3p, hsa-miR-658, hsa-miR-4537, hsa-miR-26b-3p, hsa-miR-3616-3p, hsa-miR-3175, hsa-miR-5688, hsa-miR-4717-3p, hsa-miR-369-3p, hsa-miR-627-5p, hsa-miR-3619-5p, hsa-miR-106a-5p, hsa-miR-548ar-5p,
hsa-miR-3184-5p, hsa-miR-4735-3p, hsa-miR-4764-3p, hsa-miR-6736-3p, hsa-miR-1199-3p, hsa-miR-4684-5p, hsa-miR-766-5p, hsa-miR-548g-3p, hsa-miR-22-3p, hsa-miR-411-5p, hsa-miR-6124, hsa-miR-193a-3p, hsa-miR-548h-5p, hsa-miR-6857-5p, hsa-miR-3665, hsa-miR-3074-5p, hsa-miR-548b-5p, hsa-miR-4651, hsa-miR-4745-3p, hsa-miR-1290, hsa-miR-371b-5p, hsa-miR-769-3p, hsa-miR-6889-5p, hsa-miR-363-3p, hsa-miR-186-5p,
hsa-miR-6747-5p, hsa-miR-3911, hsa-miR-5706, hsa-miR-4330, hsa-miR-616-3p, hsa-miR-1237-5p, hsa-miR-6826-3p, hsa-miR-450b-3p, hsa-miR-6790-5p, hsa-miR-3134, hsa-miR-373-5p, hsa-miR-4487, hsa-miR-2114-5p, hsa-miR-4295, hsa-miR-6507-3p, hsa-miR-5586-5p, hsa-miR-4703-3p, hsa-miR-1271-3p, hsa-miR-199b-5p, hsa-miR-6777-5p, hsa-miR-548e-5p, hsa-miR-196b-5p, hsa-miR-186-3p, hsa-miR-96-3p, hsa-miR-3652,
hsa-miR-4718, hsa-miR-216a-3p, hsa-miR-7107-5p, hsa-miR-6720-5p, hsa-miR-6730-5p, hsa-miR-5187-5p, hsa-miR-548y, hsa-miR-4484, hsa-miR-4523, hsa-miR-506-5p, hsa-miR-378a-3p, hsa-miR-5590-3p, hsa-miR-4709-3p, hsa-miR-128-1-5p, hsa-miR-1180-5p, hsa-miR-520f-5p, hsa-miR-548ah-3p, hsa-miR-6731-5p, hsa-miR-4524a-5p, hsa-miR-3173-3p, hsa-miR-5699-3p, hsa-miR-548l, hsa-miR-4524b-3p, hsa-miR-548aa, hsa-miR-642a-5p,
hsa-miR-4503, hsa-miR-3124-3p, hsa-miR-4452, hsa-miR-3155a, hsa-miR-3121-3p, hsa-miR-6842-5p, hsa-miR-6743-5p, hsa-miR-500a-5p, hsa-miR-6752-3p, hsa-miR-27b-3p, hsa-miR-508-5p, hsa-miR-1292-3p, hsa-miR-2355-5p, hsa-miR-4264, hsa-let-7a-2-3p, hsa-miR-520d-3p, hsa-miR-4310, hsa-miR-181a-5p, hsa-miR-1304-3p, hsa-miR-7976, hsa-miR-6797-5p, hsa-miR-668-3p, hsa-miR-4753-3p, hsa-miR-4677-5p, hsa-miR-873-5p,
hsa-miR-8062, hsa-miR-3065-5p, hsa-miR-4778-3p, hsa-miR-1234-3p, hsa-miR-545-3p, hsa-miR-7856-5p, hsa-miR-3612, hsa-miR-765, hsa-miR-6830-5p, hsa-miR-2116-3p, hsa-miR-548au-3p, hsa-miR-1262, hsa-miR-6735-3p, hsa-miR-4756-5p, hsa-miR-8060, hsa-miR-190a-3p, hsa-miR-10b-3p, hsa-miR-6798-3p, hsa-miR-920, hsa-miR-548au-5p, hsa-miR-34b-5p, hsa-miR-29a-5p, hsa-miR-548ae-3p, hsa-miR-4279, hsa-miR-4464,
hsa-miR-5581-3p, hsa-miR-4781-5p, hsa-miR-6881-3p, hsa-miR-6870-5p, hsa-miR-4693-3p, hsa-miR-4284, hsa-miR-616-5p, hsa-miR-7109-5p, hsa-miR-370-5p, hsa-miR-524-5p, hsa-miR-6892-3p, hsa-miR-4708-5p, hsa-miR-4646-5p, hsa-miR-301a-3p, hsa-miR-6780a-3p, hsa-miR-1228-3p, hsa-miR-4468, hsa-miR-500a-3p, hsa-miR-365a-3p, hsa-miR-135a-3p, hsa-miR-1247-3p, hsa-miR-320d, hsa-miR-1303, hsa-miR-3136-5p, hsa-miR-4744,
hsa-miR-1301-3p, hsa-miR-4676-3p, hsa-miR-4764-5p, hsa-miR-197-3p, hsa-miR-6862-3p, hsa-miR-3692-3p, hsa-miR-5087, hsa-miR-590-3p, hsa-miR-410-3p, hsa-miR-221-3p, hsa-miR-1227-3p, hsa-miR-1343-5p, hsa-miR-6855-3p, hsa-miR-532-5p, hsa-miR-6811-3p, hsa-miR-6790-3p, hsa-miR-659-3p, hsa-miR-4311, hsa-miR-204-5p, hsa-miR-454-3p, hsa-miR-548ap-5p, hsa-miR-4786-5p, hsa-miR-1227-5p, hsa-miR-3177-5p, hsa-miR-3190-5p,
hsa-miR-3609, hsa-miR-296-3p, hsa-miR-4286, hsa-miR-6751-5p, hsa-miR-3622b-5p, hsa-miR-490-3p, hsa-miR-581, hsa-miR-579-3p, hsa-miR-3646, hsa-miR-19a-3p, hsa-miR-1538, hsa-miR-4749-3p, hsa-miR-6134, hsa-miR-4517, hsa-miR-7159-3p, hsa-miR-3174, hsa-miR-8070, hsa-miR-6512-3p, hsa-miR-1257, hsa-miR-8089, hsa-miR-129-5p, hsa-miR-588, hsa-miR-6766-3p, hsa-miR-6893-5p, hsa-miR-4436b-5p,
hsa-miR-4292, hsa-miR-5189-5p, hsa-miR-302e, hsa-miR-888-5p, hsa-miR-4529-5p, hsa-miR-4261, hsa-miR-4512, hsa-miR-6718-5p, hsa-miR-6843-3p, hsa-miR-1306-3p, hsa-miR-4752, hsa-miR-493-5p, hsa-miR-9-3p, hsa-miR-1914-3p, hsa-miR-301b-5p, hsa-miR-181b-5p, hsa-miR-6862-5p, hsa-miR-4721, hsa-miR-192-5p, hsa-miR-4306, hsa-miR-514b-5p, hsa-miR-4755-3p, hsa-miR-4999-5p, hsa-miR-6515-3p, hsa-miR-4463,
hsa-miR-3145-5p, hsa-miR-3934-3p, hsa-miR-1299, hsa-miR-525-5p, hsa-miR-6792-5p, hsa-miR-1285-3p, hsa-miR-3919, hsa-miR-4511, hsa-miR-3672, hsa-miR-1269b, hsa-let-7i-5p, hsa-miR-1270, hsa-miR-4774-5p, hsa-miR-1292-5p, hsa-miR-5693, hsa-miR-2276-3p, hsa-miR-6859-5p, hsa-miR-329-3p, hsa-miR-6838-5p, hsa-miR-450a-2-3p, hsa-miR-214-5p, hsa-miR-1908-5p, hsa-miR-509-3p, hsa-miR-17-5p, hsa-miR-6716-5p,
hsa-miR-576-5p, hsa-miR-7153-3p, hsa-miR-644a, hsa-miR-6787-3p, hsa-miR-5580-3p, hsa-miR-4716-3p, hsa-miR-4290, hsa-miR-618, hsa-miR-4471, hsa-miR-25-5p, hsa-miR-3165, hsa-miR-4433b-3p, hsa-miR-7851-3p, hsa-miR-603, hsa-miR-6867-5p, hsa-miR-4469, hsa-miR-762, hsa-miR-382-5p, hsa-miR-450b-5p, hsa-miR-193a-5p, hsa-miR-3678-3p, hsa-miR-19b-3p, hsa-miR-767-5p, hsa-miR-4472, hsa-miR-7114-5p,
hsa-miR-1307-3p, hsa-miR-6802-5p, hsa-miR-548i, hsa-miR-365b-3p, hsa-miR-1206, hsa-miR-5010-5p, hsa-miR-1323, hsa-miR-218-5p, hsa-miR-3187-5p, hsa-miR-1178-3p, hsa-miR-6090, hsa-miR-7106-5p, hsa-miR-6801-5p, hsa-miR-99b-5p, hsa-miR-128-3p, hsa-miR-33a-3p, hsa-miR-3143, hsa-miR-6722-5p, hsa-miR-4691-3p, hsa-miR-4760-3p, hsa-miR-6808-5p, hsa-miR-519c-3p, hsa-miR-193b-3p, hsa-miR-4766-5p, hsa-miR-4256,
hsa-miR-125b-5p, hsa-miR-3171, hsa-miR-4447, hsa-miR-4695-5p, hsa-miR-8077, hsa-miR-4729, hsa-miR-1236-3p, hsa-miR-631, hsa-miR-6772-5p, hsa-miR-5001-3p, hsa-miR-3929, hsa-miR-98-5p, hsa-miR-2861, hsa-miR-4298, hsa-miR-625-5p, hsa-miR-7850-5p, hsa-miR-548f-5p, hsa-miR-6823-5p, hsa-miR-6770-3p, hsa-miR-362-5p, hsa-miR-3194-3p, hsa-miR-4443, hsa-miR-30a-5p, hsa-miR-6506-5p, hsa-miR-6747-3p,
hsa-miR-3681-3p, hsa-miR-6764-5p, hsa-miR-200a-5p, hsa-miR-4780, hsa-miR-6735-5p, hsa-miR-4699-3p, hsa-miR-6796-3p, hsa-miR-3178, hsa-miR-6509-3p, hsa-miR-4794, hsa-miR-4779, hsa-miR-6860, hsa-miR-4278, hsa-miR-182-3p, hsa-miR-146b-3p, hsa-miR-6515-5p, hsa-miR-6742-3p, hsa-miR-5698, hsa-miR-151a-5p, hsa-miR-4303, hsa-miR-516a-3p, hsa-miR-208b-5p, hsa-let-7f-2-3p, hsa-miR-3922-5p, hsa-miR-4777-3p,
hsa-miR-367-5p, hsa-miR-4649-3p, hsa-miR-7-1-3p, hsa-miR-1226-3p, hsa-miR-1537-5p, hsa-miR-491-3p, hsa-miR-181b-3p, hsa-miR-3666, hsa-miR-337-3p, hsa-miR-511-3p, hsa-miR-8085, hsa-miR-4659a-5p, hsa-miR-6742-5p, hsa-miR-4726-5p, hsa-miR-4255, hsa-miR-3928-5p, hsa-miR-4300, hsa-miR-7110-5p, hsa-miR-4313, hsa-miR-100-5p, hsa-miR-7114-3p, hsa-miR-6783-3p, hsa-miR-5009-3p, hsa-miR-3140-3p, hsa-miR-4723-5p,
hsa-miR-1288-5p, hsa-miR-412-3p, hsa-miR-4451, hsa-miR-302d-5p, hsa-miR-183-5p, hsa-miR-3651, hsa-miR-4717-5p, hsa-miR-5687, hsa-miR-155-5p, hsa-miR-30d-5p, hsa-miR-3943, hsa-miR-5007-5p, hsa-miR-612, hsa-miR-6514-3p, hsa-miR-383-3p, hsa-miR-4315, hsa-miR-4430, hsa-miR-664a-5p, hsa-miR-7161-5p, hsa-miR-548w, hsa-miR-147a, hsa-miR-7855-5p, hsa-miR-4425, hsa-miR-6794-3p, hsa-miR-374a-3p,
hsa-miR-4713-5p, hsa-miR-657, hsa-miR-8087, hsa-miR-222-3p, hsa-miR-1231, hsa-miR-5571-3p, hsa-miR-92a-2-5p, hsa-miR-550a-5p, hsa-miR-4495, hsa-miR-663a, hsa-miR-532-3p, hsa-miR-6814-5p, hsa-miR-204-3p, hsa-miR-6516-3p, hsa-miR-3120-5p, hsa-miR-640, hsa-miR-6893-3p, hsa-miR-4269, hsa-miR-450a-5p, hsa-miR-3118, hsa-miR-567, hsa-miR-340-5p, hsa-miR-211-5p, hsa-miR-4645-3p, hsa-miR-1233-5p,
hsa-miR-527, hsa-miR-3125, hsa-miR-583, hsa-miR-5582-5p, hsa-miR-6083, hsa-miR-6511a-5p, hsa-miR-1193, hsa-miR-15b-3p, hsa-miR-4999-3p, hsa-miR-4768-5p, hsa-miR-629-3p, hsa-miR-664b-3p, hsa-miR-9-5p, hsa-miR-409-3p, hsa-miR-940, hsa-miR-4453, hsa-miR-758-5p, hsa-miR-6754-5p, hsa-miR-150-5p, hsa-miR-3130-5p, hsa-miR-1297, hsa-miR-548at-3p, hsa-miR-548an, hsa-miR-656-3p, hsa-miR-208b-3p,
hsa-miR-330-3p, hsa-miR-6864-3p, hsa-miR-4288, hsa-miR-548aq-3p, hsa-miR-6888-5p, hsa-miR-7705, hsa-miR-429, hsa-miR-559, hsa-miR-4538, hsa-miR-3659, hsa-miR-181d-5p, hsa-miR-18b-3p, hsa-miR-499b-5p, hsa-miR-4770, hsa-miR-550a-3-5p, hsa-miR-6727-3p, hsa-miR-199a-5p, hsa-miR-6729-5p, hsa-miR-510-3p, hsa-miR-2681-3p, hsa-miR-512-3p, hsa-miR-4714-5p, hsa-miR-6857-3p, hsa-miR-4643, hsa-miR-4692,
hsa-miR-6756-5p, hsa-miR-7845-5p, hsa-miR-4758-3p, hsa-miR-548p, hsa-miR-1587, hsa-miR-4429, hsa-miR-4328, hsa-miR-32-3p, hsa-miR-4653-5p, hsa-miR-4534, hsa-miR-214-3p, hsa-miR-548as-3p, hsa-miR-340-3p, hsa-miR-511-5p, hsa-miR-4528, hsa-miR-8054, hsa-miR-592, hsa-miR-3606-3p, hsa-miR-558, hsa-miR-1468-3p, hsa-miR-326, hsa-miR-4659b-5p, hsa-miR-301b-3p, hsa-miR-1229-3p, hsa-miR-3620-5p,
hsa-miR-605-5p, hsa-miR-3127-3p, hsa-miR-4632-5p, hsa-miR-4263, hsa-miR-1913, hsa-miR-483-3p, hsa-miR-188-3p, hsa-miR-374a-5p, hsa-miR-7155-5p, hsa-miR-4689, hsa-miR-3649, hsa-miR-5787, hsa-miR-548ad-5p, hsa-miR-4772-5p, hsa-miR-4432, hsa-miR-432-5p, hsa-miR-95-5p, hsa-miR-5683, hsa-miR-6804-5p, hsa-miR-6788-3p, hsa-miR-6088, hsa-miR-323b-3p, hsa-miR-3200-5p, hsa-miR-3928-3p, hsa-miR-4782-3p,
hsa-miR-519b-3p, hsa-miR-106a-3p, hsa-miR-4458, hsa-miR-8059, hsa-miR-2355-3p, hsa-miR-1296-5p, hsa-miR-3927-5p, hsa-miR-6778-3p, hsa-miR-5189-3p, hsa-miR-548av-3p, hsa-miR-3159, hsa-miR-3152-3p, hsa-miR-4680-3p, hsa-miR-4666a-5p, hsa-miR-4720-3p, hsa-miR-302c-3p, hsa-miR-15b-5p, hsa-miR-4283, hsa-miR-1324, hsa-miR-6894-5p, hsa-miR-4325, hsa-miR-329-5p, hsa-miR-363-5p, hsa-miR-4533, hsa-miR-624-3p,
hsa-miR-4662b, hsa-miR-6819-5p, hsa-miR-650, hsa-miR-130b-5p, hsa-miR-4742-5p, hsa-miR-518c-5p, hsa-miR-6849-3p, hsa-miR-6734-3p, hsa-miR-933, hsa-miR-6737-5p, hsa-miR-6514-5p, hsa-miR-5006-3p, hsa-miR-6874-3p, hsa-miR-20a-3p, hsa-miR-4755-5p, hsa-miR-7154-3p, hsa-miR-6750-3p, hsa-miR-1224-3p, hsa-miR-3155b, hsa-miR-3689a-3p, hsa-miR-6889-3p, hsa-miR-7154-5p, hsa-miR-8068, hsa-miR-3064-3p, hsa-miR-4724-3p,
hsa-miR-4423-3p, hsa-miR-127-5p, hsa-miR-10a-5p, hsa-miR-4660, hsa-miR-342-3p, hsa-miR-6749-3p, hsa-miR-5197-5p, hsa-miR-33a-5p, hsa-miR-449c-5p, hsa-miR-2113, hsa-miR-3117-3p, hsa-miR-1909-3p, hsa-miR-3183, hsa-miR-4661-3p, hsa-miR-367-3p, hsa-miR-4753-5p, hsa-miR-3116, hsa-miR-500b-5p, hsa-miR-6884-3p, hsa-miR-6845-5p, hsa-miR-4664-5p, hsa-miR-23a-5p, hsa-miR-494-3p, hsa-miR-1273h-5p, hsa-miR-6755-3p,
hsa-miR-6511b-5p, hsa-miR-4525, hsa-miR-6821-5p, hsa-miR-7162-3p, hsa-miR-1226-5p, hsa-miR-1910-5p, hsa-miR-1289, hsa-miR-6891-5p, hsa-miR-600, hsa-miR-223-5p, hsa-miR-548t-3p, hsa-miR-6500-3p, hsa-miR-6721-5p, hsa-miR-625-3p, hsa-miR-6846-5p, hsa-miR-30b-3p, hsa-miR-7111-3p, hsa-miR-466, hsa-miR-520b-3p, hsa-miR-548o-5p, hsa-miR-4519, hsa-miR-5047, hsa-miR-7113-5p, hsa-miR-6739-5p, hsa-miR-6890-5p,
hsa-miR-421, hsa-miR-6858-3p, hsa-miR-6500-5p, hsa-miR-3685, hsa-miR-3150b-3p, hsa-miR-6815-5p, hsa-miR-2110, hsa-miR-188-5p, hsa-miR-4505, hsa-miR-23a-3p, hsa-miR-4529-3p, hsa-miR-3925-5p, hsa-miR-548az-3p, hsa-miR-6852-5p, hsa-miR-2115-3p, hsa-miR-371a-5p, hsa-miR-433-3p, hsa-miR-194-3p, hsa-miR-4259, hsa-miR-192-3p, hsa-miR-6768-3p, hsa-miR-4465, hsa-miR-892c-3p, hsa-miR-517-5p, hsa-miR-139-5p,
hsa-miR-4536-5p, hsa-miR-101-5p, hsa-miR-3173-5p, hsa-miR-889-3p, hsa-miR-6825-5p, hsa-miR-6131, hsa-miR-6799-5p, hsa-miR-548as-5p, hsa-miR-4759, hsa-miR-4646-3p, hsa-miR-5589-5p, hsa-miR-4728-5p, hsa-miR-342-5p, hsa-miR-372-5p, hsa-miR-5089-3p, hsa-miR-7151-3p, hsa-miR-548aq-5p, hsa-miR-941, hsa-miR-1199-5p, hsa-miR-4676-5p, hsa-miR-3154, hsa-miR-4482-5p, hsa-miR-378j, hsa-miR-8079, hsa-miR-34a-5p,
hsa-let-7d-5p, hsa-miR-6871-3p, hsa-miR-8066, hsa-miR-6819-3p, hsa-miR-6754-3p, hsa-let-7f-1-3p, hsa-miR-607, hsa-miR-6839-5p, hsa-miR-4633-5p, hsa-miR-6511b-3p, hsa-miR-3153, hsa-miR-892a, hsa-miR-205-5p, hsa-miR-4480, hsa-miR-4768-3p, hsa-miR-345-3p, hsa-miR-661, hsa-miR-6511a-3p, hsa-miR-200b-3p, hsa-miR-130b-3p, hsa-miR-6730-3p, hsa-miR-196a-3p, hsa-miR-548q, hsa-miR-4668-5p, hsa-miR-6792-3p,
hsa-miR-6081, hsa-miR-548bb-5p, hsa-miR-302b-3p, hsa-miR-17-3p, hsa-miR-3650, hsa-miR-4294, hsa-miR-937-5p, hsa-miR-548ac, hsa-miR-548ay-5p, hsa-miR-1286, hsa-miR-181b-2-3p, hsa-miR-7159-5p, hsa-miR-5001-5p, hsa-miR-5187-3p, hsa-miR-6722-3p, hsa-miR-937-3p, hsa-miR-105-5p, hsa-miR-4647, hsa-miR-3129-5p, hsa-miR-6780a-5p, hsa-miR-1276, hsa-miR-7155-3p, hsa-miR-744-3p, hsa-miR-501-5p, hsa-miR-6850-3p,
hsa-miR-4638-5p, hsa-miR-6715b-5p, hsa-miR-193b-5p, hsa-miR-4257, hsa-miR-5590-5p, hsa-miR-6876-5p, hsa-miR-10b-5p, hsa-miR-4662a-5p, hsa-miR-597-5p, hsa-let-7f-5p, hsa-miR-4691-5p, hsa-miR-2276-5p, hsa-miR-3667-3p, hsa-miR-1260b, hsa-miR-6769b-3p, hsa-miR-4756-3p, hsa-miR-302a-3p, hsa-miR-4524b-5p, hsa-miR-4441, hsa-miR-210-3p, hsa-miR-4477b, hsa-miR-451b, hsa-miR-152-3p, hsa-miR-3191-5p, hsa-miR-522-3p,
hsa-miR-3913-3p, hsa-miR-3661, hsa-miR-548av-5p, hsa-miR-30c-1-3p, hsa-miR-29b-3p, hsa-miR-6836-3p, hsa-miR-4701-3p, hsa-miR-4316, hsa-miR-1256, hsa-miR-758-3p, hsa-miR-3674, hsa-miR-548x-5p, hsa-miR-513a-3p, hsa-miR-3605-5p, hsa-miR-19b-2-5p, hsa-miR-7-5p, hsa-miR-361-3p, hsa-miR-3916, hsa-miR-6827-5p, hsa-miR-4667-3p, hsa-miR-3189-5p, hsa-miR-455-3p, hsa-miR-485-3p, hsa-let-7e-5p, hsa-miR-4804-3p,
hsa-miR-6765-5p, hsa-miR-361-5p, hsa-miR-449a, hsa-miR-4478, hsa-miR-4739, hsa-miR-3606-5p, hsa-miR-4435, hsa-miR-8065, hsa-miR-6876-3p, hsa-miR-6785-5p, hsa-miR-6516-5p, hsa-miR-5100, hsa-miR-6736-5p, hsa-miR-375-3p, hsa-miR-1294, hsa-miR-5002-3p, hsa-miR-6089, hsa-miR-5003-3p, hsa-let-7c-3p, hsa-miR-30e-3p, hsa-miR-4650-3p, hsa-miR-1265, hsa-miR-19a-5p, hsa-miR-23b-5p, hsa-miR-5194,
hsa-miR-219b-3p, hsa-miR-874-3p, hsa-miR-6821-3p, hsa-miR-8081, hsa-miR-4486, hsa-miR-5571-5p, hsa-miR-3136-3p, hsa-miR-6748-5p, hsa-miR-4716-5p, hsa-miR-6763-5p, hsa-miR-4724-5p, hsa-miR-8067, hsa-miR-5579-5p, hsa-miR-3675-5p, hsa-miR-3611, hsa-miR-6868-3p, hsa-miR-6806-3p, hsa-miR-3658, hsa-miR-106b-5p, hsa-miR-122b-3p, hsa-miR-452-5p, hsa-miR-302f, hsa-miR-4659b-3p, hsa-miR-125a-5p, hsa-miR-144-3p,
hsa-miR-140-3p, hsa-miR-3167, hsa-miR-7843-5p, hsa-miR-3151-5p, hsa-miR-6780b-5p, hsa-miR-378a-5p, hsa-miR-3151-3p, hsa-miR-548t-5p, hsa-miR-96-5p, hsa-miR-31-3p, hsa-miR-4668-3p, hsa-miR-6880-5p, hsa-miR-425-3p, hsa-miR-6508-5p, hsa-let-7c-5p, hsa-miR-7110-3p, hsa-miR-4714-3p, hsa-miR-548ap-3p, hsa-miR-3667-5p, hsa-miR-3655, hsa-miR-4738-3p, hsa-miR-3158-3p, hsa-miR-578, hsa-miR-3135b, hsa-miR-22-5p,
hsa-miR-125a-3p, hsa-miR-18a-3p, hsa-miR-5196-5p, hsa-miR-3614-5p, hsa-miR-596, hsa-miR-4304, hsa-miR-504-3p, hsa-miR-761, hsa-miR-3915, hsa-miR-143-3p, hsa-miR-372-3p, hsa-miR-3162-5p, hsa-miR-548aj-3p, hsa-miR-6746-3p, hsa-miR-6828-5p, hsa-miR-4700-3p, hsa-miR-4439, hsa-miR-520a-3p, hsa-miR-5699-5p, hsa-miR-5690, hsa-miR-4659a-3p, hsa-miR-4656, hsa-miR-885-3p, hsa-miR-670-5p, hsa-miR-7846-3p,
hsa-miR-5586-3p, hsa-miR-545-5p, hsa-miR-4665-5p, hsa-miR-6791-3p, hsa-miR-6858-5p, hsa-miR-513b-3p, hsa-miR-31-5p, hsa-miR-5684, hsa-miR-6802-3p, hsa-miR-4725-3p, hsa-miR-4790-5p, hsa-miR-6080, hsa-miR-339-5p, hsa-miR-4262, hsa-miR-4482-3p, hsa-miR-4683, hsa-miR-151a-3p, hsa-miR-93-5p, hsa-miR-5681a, hsa-miR-219a-2-3p, hsa-miR-302d-3p, hsa-miR-3620-3p, hsa-miR-8055, hsa-miR-3198, hsa-miR-27b-5p,
hsa-miR-148a-3p, hsa-let-7g-3p, hsa-miR-216a-5p, hsa-miR-605-3p, hsa-miR-6165, hsa-miR-185-3p, hsa-miR-3133, hsa-miR-3682-3p, hsa-miR-6812-5p, hsa-miR-615-5p, hsa-miR-4732-5p, hsa-miR-4450, hsa-miR-4685-5p, hsa-miR-6750-5p, hsa-miR-4271, hsa-miR-3660, hsa-miR-4513, hsa-miR-6758-5p, hsa-miR-548ao-5p, hsa-miR-7849-3p, hsa-miR-1277-5p, hsa-miR-181a-2-3p, hsa-miR-562, hsa-miR-5088-5p, hsa-miR-8088,
hsa-miR-634, hsa-miR-518a-5p, hsa-let-7b-3p, hsa-miR-8082, hsa-miR-876-5p, hsa-miR-3689c, hsa-miR-516b-5p, hsa-miR-4687-3p, hsa-miR-4514, hsa-miR-6771-3p, hsa-miR-561-5p, hsa-miR-6877-3p, hsa-miR-6847-5p, hsa-miR-223-3p, hsa-miR-4436b-3p, hsa-miR-6732-5p, hsa-miR-3160-5p, hsa-miR-200c-3p, hsa-miR-299-5p, hsa-miR-3671, hsa-miR-6762-5p, hsa-miR-200c-5p, hsa-miR-15a-5p, hsa-miR-183-3p, hsa-miR-3675-3p,
hsa-miR-4420, hsa-miR-6873-3p, hsa-miR-5011-5p, hsa-miR-335-3p, hsa-miR-500b-3p, hsa-miR-6074, hsa-miR-99a-5p, hsa-miR-107, hsa-miR-3126-5p, hsa-miR-5692b, hsa-miR-6873-5p, hsa-miR-548am-3p, hsa-miR-4726-3p, hsa-miR-4740-3p, hsa-miR-32-5p, hsa-miR-149-5p, hsa-miR-3924, hsa-miR-516b-3p, hsa-miR-4796-3p, hsa-miR-374c-5p, hsa-miR-580-3p, hsa-miR-4639-3p, hsa-miR-30e-5p, hsa-miR-25-3p, hsa-miR-4690-5p,
hsa-miR-423-5p, hsa-miR-1267, hsa-miR-3187-3p, hsa-miR-324-5p, hsa-miR-548ak, hsa-miR-3914, hsa-miR-1225-3p, hsa-miR-6069, hsa-miR-203a-3p, hsa-miR-6829-5p, hsa-miR-6803-5p, hsa-let-7b-5p, hsa-miR-3156-3p, hsa-miR-4652-5p, hsa-miR-4700-5p, hsa-miR-4789-5p, hsa-miR-4642, hsa-miR-4496, hsa-miR-194-5p, hsa-miR-877-5p, hsa-miR-6809-3p, hsa-miR-3157-3p, hsa-miR-550a-3p, hsa-miR-4781-3p, hsa-miR-548d-3p,
hsa-miR-376a-3p, hsa-miR-5591-5p, hsa-miR-224-3p, hsa-miR-2909, hsa-miR-664a-3p, hsa-miR-499a-5p, hsa-miR-384, hsa-miR-4722-5p, hsa-miR-655-3p, hsa-miR-1470, hsa-miR-6513-3p, hsa-miR-4666a-3p, hsa-miR-145-5p, hsa-miR-5584-3p, hsa-miR-5582-3p, hsa-miR-7111-5p, hsa-miR-3128, hsa-miR-4485-5p, hsa-miR-4762-5p, hsa-miR-383-5p, hsa-miR-146a-3p, hsa-miR-548g-5p, hsa-miR-135a-5p, hsa-miR-663b, hsa-miR-373-3p,
hsa-miR-4272, hsa-miR-4500, hsa-miR-485-5p, hsa-miR-4648, hsa-miR-6861-3p, hsa-miR-93-3p, hsa-miR-4696, hsa-miR-128-2-5p, hsa-miR-4762-3p, hsa-miR-608, hsa-miR-890, hsa-miR-2054, hsa-miR-4748, hsa-miR-5681b, hsa-miR-4783-5p, hsa-miR-455-5p, hsa-miR-124-3p, hsa-miR-7162-5p, hsa-miR-548ah-5p, hsa-miR-3679-5p, hsa-miR-1260a, hsa-miR-520e-3p, hsa-miR-3941, hsa-miR-154-5p, hsa-miR-3663-5p,
hsa-miR-149-3p, hsa-miR-7153-5p, hsa-miR-571, hsa-miR-6879-5p, hsa-miR-4640-3p, hsa-miR-7703, hsa-miR-30c-5p, hsa-miR-323a-5p, hsa-miR-495-3p, hsa-miR-6794-5p, hsa-miR-3169, hsa-miR-519a-3p, hsa-miR-1185-2-3p, hsa-miR-320b, hsa-miR-6835-3p, hsa-miR-935, hsa-miR-3147, hsa-miR-646, hsa-miR-637, hsa-miR-5589-3p, hsa-miR-4522, hsa-miR-449b-5p, hsa-miR-4282, hsa-miR-6811-5p, hsa-miR-4524a-3p,
hsa-miR-377-3p, hsa-miR-619-5p, hsa-miR-6499-5p, hsa-miR-4723-3p, hsa-miR-4433a-3p, hsa-miR-134-5p, hsa-miR-30d-3p, hsa-miR-3689b-3p, hsa-miR-4427, hsa-miR-6895-5p, hsa-miR-539-3p, hsa-miR-570-3p, hsa-miR-142-5p, hsa-miR-4701-5p, hsa-miR-4476, hsa-miR-6798-5p, hsa-miR-5680, hsa-miR-744-5p, hsa-miR-665, hsa-miR-4509, hsa-miR-1304-5p, hsa-miR-520h, hsa-miR-3622a-5p, hsa-miR-185-5p, hsa-miR-2053,
hsa-miR-2682-5p, hsa-miR-3188, hsa-miR-4252, hsa-miR-6776-5p, hsa-miR-4633-3p, hsa-miR-24-3p, hsa-miR-3120-3p, hsa-miR-1295b-3p, hsa-miR-548n, hsa-miR-3670, hsa-miR-548ay-3p, hsa-miR-300, hsa-miR-6756-3p, hsa-miR-544a, hsa-miR-615-3p, hsa-miR-5009-5p, hsa-miR-4326, hsa-miR-3192-3p, hsa-miR-4309, hsa-miR-5585-5p, hsa-miR-4763-3p, hsa-miR-4715-5p, hsa-miR-505-5p, hsa-miR-5696, hsa-miR-448,
hsa-miR-4688, hsa-miR-620, hsa-miR-4426, hsa-miR-649, hsa-miR-552-3p, hsa-miR-6787-5p, hsa-miR-8058, hsa-miR-548j-5p, hsa-miR-4467, hsa-miR-939-5p, hsa-miR-6822-5p, hsa-miR-548e-3p, hsa-miR-542-3p, hsa-miR-1281, hsa-miR-6768-5p, hsa-miR-6799-3p, hsa-miR-3163, hsa-miR-539-5p, hsa-miR-1228-5p, hsa-miR-6817-3p, hsa-miR-331-3p, hsa-miR-2278, hsa-miR-3117-5p, hsa-miR-3613-3p, hsa-miR-3121-5p,
hsa-miR-181c-5p, hsa-miR-4722-3p, hsa-miR-30a-3p, hsa-miR-526b-5p, hsa-miR-3192-5p, hsa-miR-3202, hsa-miR-2116-5p, hsa-miR-92a-3p, hsa-miR-484, hsa-miR-4520-2-3p, hsa-miR-122-5p, hsa-miR-6728-5p, hsa-miR-6765-3p, hsa-miR-5583-3p, hsa-miR-543, hsa-miR-584-5p, hsa-miR-4776-3p, hsa-miR-4746-3p, hsa-miR-4635, hsa-miR-497-5p, hsa-miR-5007-3p, hsa-miR-29b-2-5p, hsa-miR-5089-5p, hsa-miR-199a-3p, hsa-miR-6715a-3p,
hsa-miR-1252-3p, hsa-miR-7108-5p, hsa-miR-6073, hsa-miR-606, hsa-miR-6851-5p, hsa-miR-6761-5p, hsa-miR-5692c, hsa-miR-4307, hsa-miR-6726-5p, hsa-miR-320a-3p, hsa-miR-513c-3p, hsa-miR-4446-3p, hsa-miR-6501-5p, hsa-miR-3913-5p, hsa-miR-21-3p, hsa-miR-5196-3p, hsa-miR-1233-3p, hsa-miR-491-5p, hsa-miR-486-3p, hsa-miR-208a-3p, hsa-miR-6879-3p, hsa-miR-4498, hsa-miR-1244, hsa-miR-4741, hsa-miR-6809-5p,
hsa-miR-671-5p, hsa-miR-324-3p, hsa-miR-6829-3p, hsa-miR-210-5p, hsa-miR-6824-5p, hsa-miR-433-5p, hsa-miR-19b-1-5p, hsa-miR-7844-5p, hsa-miR-675-5p, hsa-miR-548ae-5p, hsa-miR-5689, hsa-miR-548m, hsa-miR-548aj-5p, hsa-miR-6789-5p, hsa-miR-16-5p, hsa-miR-488-3p, hsa-miR-6783-5p, hsa-miR-6769a-5p, hsa-miR-544b, hsa-miR-6760-3p, hsa-miR-1207-5p, hsa-miR-424-5p, hsa-miR-431-5p, hsa-miR-138-5p, hsa-miR-664b-5p,
hsa-miR-6827-3p, hsa-miR-4773, hsa-miR-135b-5p, hsa-miR-513c-5p, hsa-miR-4483, hsa-miR-6782-5p, hsa-miR-425-5p, hsa-miR-200b-5p, hsa-miR-218-2-3p, hsa-miR-4658, hsa-miR-4488, hsa-miR-409-5p, hsa-miR-1245b-3p, hsa-miR-1914-5p, hsa-miR-6734-5p, hsa-miR-1-3p, hsa-miR-483-5p, hsa-miR-1283, hsa-miR-4422, hsa-miR-3622b-3p, hsa-miR-548a-5p, hsa-miR-6888-3p, hsa-miR-595, hsa-miR-610, hsa-miR-1910-3p,
hsa-miR-1264, hsa-miR-548az-5p, hsa-miR-4733-5p, hsa-miR-1275, hsa-miR-550b-2-5p, hsa-miR-34b-3p, hsa-miR-7978, hsa-miR-7156-3p, hsa-miR-6837-5p, hsa-miR-152-5p, hsa-miR-4649-5p, hsa-miR-1238-5p, hsa-miR-7975, hsa-miR-132-3p, hsa-miR-876-3p, hsa-miR-632, hsa-miR-3194-5p, hsa-miR-6501-3p, hsa-miR-4706, hsa-miR-4644, hsa-miR-548h-3p, hsa-miR-520c-3p, hsa-miR-520g-3p, hsa-miR-627-3p, hsa-miR-548a-3p,
hsa-miR-92b-3p, hsa-miR-4489, hsa-miR-2467-3p, hsa-miR-651-3p, hsa-miR-7847-3p, hsa-miR-653-3p, hsa-miR-18b-5p, hsa-miR-505-3p, hsa-miR-548am-5p, hsa-miR-6832-5p, hsa-miR-548s, hsa-miR-4640-5p, hsa-let-7g-5p, hsa-miR-877-3p, hsa-miR-6877-5p, hsa-miR-6810-5p, hsa-miR-203b-5p, hsa-miR-4446-5p, hsa-miR-939-3p, hsa-miR-6079, hsa-miR-1251-5p, hsa-miR-6769b-5p, hsa-miR-215-5p, hsa-miR-3617-3p, hsa-miR-6866-5p,
hsa-miR-3944-5p, hsa-miR-6804-3p, hsa-miR-520f-3p, hsa-miR-6833-5p, hsa-miR-3168, hsa-miR-450a-1-3p, hsa-miR-7977, hsa-miR-205-3p, hsa-miR-942-3p, hsa-miR-548c-5p, hsa-miR-4667-5p, hsa-miR-6504-3p, hsa-miR-497-3p, hsa-miR-4470, hsa-miR-6848-3p, hsa-miR-199b-3p, hsa-miR-6760-5p, hsa-miR-20a-5p, hsa-miR-208a-5p, hsa-miR-6779-5p, hsa-miR-330-5p, hsa-miR-335-5p, hsa-miR-548ax, hsa-miR-3921, hsa-miR-1343-3p,
hsa-miR-6865-3p, hsa-miR-4749-5p, hsa-miR-338-3p, hsa-miR-2392, hsa-miR-146a-5p, hsa-miR-4254, hsa-miR-4438, hsa-miR-3150a-3p, hsa-miR-1224-5p, hsa-miR-4530, hsa-miR-4526, hsa-miR-6801-3p, hsa-miR-6807-5p, hsa-miR-362-3p, hsa-miR-5003-5p, hsa-miR-4270, hsa-miR-126-5p, hsa-miR-4750-3p, hsa-miR-6869-5p, hsa-miR-143-5p, hsa-miR-6788-5p, hsa-miR-493-3p, hsa-miR-1185-1-3p, hsa-miR-3622a-3p, hsa-miR-6509-5p,
hsa-miR-889-5p, hsa-miR-5094, hsa-miR-3122, hsa-miR-548z, hsa-miR-548bb-3p, hsa-miR-892b, hsa-miR-6778-5p, hsa-miR-1185-5p

microRNA set: ATP hydrolysis activity (GO:0016887)
